# saccharopine dehydrogenase activity

Organism: Canis lupus familiaris
Source: Gene Ontology annotations
Aspect: molecular function
Evidence codes: IBA biological aspect of ancestor; IEA electronic annotation

Catalysis of the cleavage of N6-(L-1,3-dicarboxypropyl)-L-lysine to release an amino acid (lysine or glutamate), with the concomitant reduction of an electron acceptor.

Genes annotated directly (1):
- AASS (aminoadipate-semialdehyde synthase): enables, IBA; IEA

Identifier: GO:0004753
Parent terms: is a oxidoreductase activity, acting on the CH-NH group of donors, NAD or NADP as acceptor
Child terms with annotated genes: saccharopine dehydrogenase (NADP+, L-lysine-forming) activity (1); saccharopine dehydrogenase (NAD+, L-glutamate-forming) activity (1)
